vestibular schwannomatosis
Drosophila melanogaster, Alliance of Genome Resources disease annotations

A schwannomatosis characterized by bilateral vestibular schwannomas or a combination of unilateral vestibular schwannomas, non-vestibular schwannomas, meningiomas, ependymomas, and specific eye abnormalities that has material basis in heterozygous mutation in the NF2 gene on chromosome 22q12.2. Eye abnormalities include juvenile subcapsular or cortical cataract, epiretinal membrane in a person less than 40 years old, and retinal hamartoma. This disease has been revised by international consensus. It was previously referred to as neurofibromatosis 2.

Identifier: DOID:0111252
Synonyms: ACN; acoustic neurofibromatosis; BANF; Bilateral Acoustic Neurinoma; bilateral acoustic neurinomas; bilateral acoustic neurofibromatoses
Parent terms: is a acoustic neuroma; is a schwannomatosis
Evidence codes: IEA electronic annotation

Associated genes (2):
- Mer (Merlin): implicated via orthology, IEA based on NF2 (Hsa), Nf2 (Mmu)
- Snr1 (Snf5-related 1): implicated via orthology, IEA based on SMARCB1 (Hsa)
